# Visceral muscle cell-1, Gut

Organism: Mosquitoes
Source: singleCellBase
Tissue: Gut

Markers, PMID 33188922 (2):
Actin, myosin

Papers: Heterogeneity of midgut cells and their differential responses to blood meal ingestion by the mosquito, Aedes aegypti
